# PBX3 (PBX homeobox 3)

Organism: Homo sapiens
Source: ChEA3 tissue library, breast
Content: genes co-expressed with the factor in samples of this tissue

Co-expressed genes (300):
TPRG1, DCLK1, CHGB, SNAP25, NTS, INSM1, PDZRN4, NSG2, PTPRD, PCSK1, ADCY1, KRTAP3-3, MPPED1, RET, CARTPT, PDE3A, PRKACB, SCN1B, SYT4, SLC1A2, MBTD1, ZBTB26, LRRC37A16P, PPP6C, STRBP,
GNA14, ATP6V1G1, TM2D2, SERPINA1, PCDH10, SLC9A2, RNFT1, SH3BGRL, DAZAP2, TMEM64, NLK, RABGAP1, UBXN2B, ZNF367, GNA13, ARMCX3, EXOC6, RTBDN, UTP18, SNX16, CGA, APH1B, EPS15L1, OSR2, RABEP1,
BSCL2, CGGBP1, VAPB, RAB27B, CPB1, PRPS1P2, DICER1, GRIN2C, CCDC92B, PRKAR1A, FOXA1, VTI1B, ZNF92, VPS8, UGDH, ARL8B, DNAJC12, PHF21B, CHST8, GLE1, RUNDC3A, ERBB4, SELENOT, POLE3, VAMP7,
LRP2, TOB1, PPFIA4, SYTL5, ABCA5, TMED8, ERI2, NECAB1, OLFM1, GET1, CLTC, MYEF2, ZBTB14, ZNF664, DCTN4, ST8SIA6, PPM1A, TRAPPC6B, H2BC21, PRUNE1, UBE2V1, DHX40, SENP1, FAM120AOS, PIERCE1,
SYT13, ATG9B, PPM1L, RAB14, DIDO1, MED12L, ARMCX6, TMLHE, HHEX, JAK1, MACIR, MIR1199, PNMA1, GOLGA1, PIK3CB, GLCCI1, MINDY1, ASTE1, CERS2, UCK1, NEK11, H4C9, EMC3, SCAMP5, CXXC5,
TAF9B, RSPH1, H2BC20P, PCMTD2, GASK1A, CITED1, AGTR1, STAU1, SLC24A3, TRIQK, RC3H2, GPBP1, STMN3, GABARAPL2, LYSMD3, KIF2A, ARMC8, SAXO6, CAPN13, ANAPC13, RP11-111K18.1, COIL, PAIP2, DDX5, BRK1,
SUPT4H1, CA2, DPCD, STAG3L4, DCP2, FAM13B, PPDPF, SUSD1, SIN3A, RAB22A, RBBP4, B3GALNT1, GZF1, NRCAM, MIER3, SSX2IP, PRR13, MBD4, TMEM106C, SUMO3, NR2F2, SPOPL, RAB11A, BBOF1, HDHD2,
DSCAM, LSM14B, VEZF1, SECISBP2, ATPSCKMT, SMARCD2, ADNP, NELFCD, PHTF2, CACNG4, BRD3OS, GLA, SUCO, ATPAF1, VIPAS39, SERPINA6, THUMPD3, ELOVL7, HMGN2, TSTD2, HMGN1, DCUN1D1, CRNKL1, ODF2, NSF,
PCDHAC2, ELP2, LRRC37A6P, SOWAHD, STAM2, CTCF, ERICH3, STYX, SKA2, H4C15, NUDT12, ZNF287, GLRA3, CCDC170, RNF11, RYBP, LONRF2, ABITRAM, USP32, ZNF680, NCAM2, GNAS, SLC7A2, CIMAP3, GAPVD1,
ISOC1, HNRNPH2, ALKBH1, AP1G1, MB21D2, LAMTOR1, DYNLT3, GON7, EAF1, GID8, AGR2, ZMYND11, POC1B-GALNT4, RAD23B, ARID2, ATXN7L3B, LZIC, SLC40A1, BNIP3L, MED13, MPP7, SETD9, TCTA, ZNF25, SPIN1,
RP11-123K3.4, LMBR1, WWOX, C3orf38, FNIP1, POC5, TMEM60, JAK2, ADIPOR1, GPHRB, DOLPP1, ERMAP, HS6ST3, ZNF24, PRPF6, CACNB2, CALCR, HEATR6, GFRA1, PABIR2, ZBTB34, CDHR3, STXBP3, GYG1, PDIK1L,
LYPLA1, SNX2, TMBIM4, TDRKH, RPS6KB1, NXT2, APPBP2, PPP1R3D, CRBN, DYNLL2, RAB33A, SPICE1, RAB6C, CHURC1, RBM18, TLK2, SULF2, SYP, CCDC117, H1-12P, SLF2, VPS45, ZFAND1, SEPHS2, PRKG1
